Organism: Homo sapiens
Source: Harmonizome dataset CTD Gene-Chemical Interactions
Set type: chemical
Association: gene-chemical associations by manual literature curation
Measurement: association by literature curation

Genes (11):
- APEX1 (apurinic/apyrimidinic endodeoxyribonuclease 1)
- DNMT1 (DNA methyltransferase 1)
- PTGS2 (prostaglandin-endoperoxide synthase 2)
- CYP2D6 (cytochrome P450 family 2 subfamily D member 6 (gene/pseudogene))
- POR (cytochrome p450 oxidoreductase)
- TXNRD2 (thioredoxin reductase 2)
- PTGS1 (prostaglandin-endoperoxide synthase 1)
- OGG1 (8-oxoguanine DNA glycosylase)
- GLRX (glutaredoxin)
- DNMT3B (DNA methyltransferase 3 beta)
- TXNRD1 (thioredoxin reductase 1)

Gene list: 8-oxo-7-hydrodeoxyguanosine
Link: http://ctdbase.org/detail.go?type=chem&acc=C067134
